# calvarial doughnut lesions with bone fragility

Organism: Homo sapiens
Source: Rat Genome Database disease ontology annotations
Evidence codes: IAGP association of genotype and phenotype

An osteochondrodysplasia that is characterized by low bone mineral density, multiple spinal and peripheral fractures beginning in childhood, and sclerotic doughnut-shaped lesions in the cranial bones.

Genes annotated directly (1):
- SGMS2 (sphingomyelin synthase 2): IAGP from OMIM

Identifier: DOID:0080721
Synonyms: calvarial doughnut lesions-bone fragility syndrome; calvarial doughnut lesions with bone fragility with or without spondylometaphyseal dysplasia; CDL; familial doughnut lesions of skull
Parent terms: is a osteochondrodysplasia
